# NFATC3 (nuclear factor of activated T cells 3)

Organism: Homo sapiens
Source: ChIP-Atlas target genes
Method: ChIP-seq peaks within 1 kb of the transcription start site, averaged over public experiments; at most 1,000 genes are listed

Genes ranked by mean peak score (1000):
WDR74, H2BC12, H2AC12, POLDIP3, TTI2, H2AC19, H2AC18, H2BC11, H2AC11, TMEM259, SIRT4, H2AC4, H2BC8, H2AC8, H3C4, H2BC7, H2AC7, H2BC4, H2AC6, H2BC17, H2AC17, H2BC5, C12orf57, RPS26, MED16,
DNAJB4, H2BC21, H2AC21, H2AC20, GSTA4, H2BC26, H2AC25, SFPQ, H2AX, CCDC107, EIF4A2, H4C3, SDHD, TUBB4B, BZW2, ANKMY2, H2BC13, H2AC13, FUS, RNFT1, UBC, UQCR11, POTEE, PARP2, H2BC15,
H2AC15, HEXIM1, JPT1, H2BC3, NPAS4, RPLP0, SLC3A2, MPHOSPH6, HSP90AB1, PRDX1, UBB, ATF4, H4C11, H4C12, CALR, ADARB1, MRPS18B, H3C13, FAM53C, CDC25C, H2BC18, SUN1, GADD45B, ZNF670, BTN2A2,
ITPR1, SRSF3, NUDT13, TRAF7, MAP3K7CL, BTG1, PPIA, HSPA1B, H4C15, H4C14, ARL6IP1, SDE2, RPS20, TXNIP, H4C4, ACIN1, CIRBP, C19orf48P, RPS27, G3BP1, C14orf119, SEPHS2, RPS2, HNRNPAB, ATP2B1,
EEF1A1, SUGP1, MAU2, CALM2, AZIN1, MEGF9, H3-3B, MYH7B, GSS, SPATC1L, H2BC10, H2BC14, H2AC14, MAP1LC3B2, SUPT7L, SLC4A1AP, IFRD1, ANP32E, RPL12, LRSAM1, H3C12, EGR2, AMD1, H2AZ1, ZNF408,
ARHGAP1, USP40, VPS52, RPS18, HERPUD1, CSKMT, C11orf98, RPS28, NDUFA7, MPND, RPS19, RPL3, H2AJ, TNPO3, FTL, HSPA5, AFF1, IKBKG, G6PD, NASP, H4C2, H3C10, TSC1, GFI1B, DOLPP1,
PPP1R15A, XKR7, P4HB, UQCRC2, NEU1, ARL15, CYCS, ING1, PABPC1, RNF10, H4C8, H2AC16, DNM2, PACSIN2, MTRNR2L2, CTNNB1, RPS12, PAXBP1, MEAF6, ARMC1, RPS5, HSPA1L, HSPA1A, ID2, EBF1,
BRD2, NDUFS7, IQSEC3, SP2, SOD2, H4C5, ZCWPW1, MEPCE, ARID4A, H1-2, RPSA, ATP5F1B, SRSF7, ENHO, UBE2S, JUNB, TRUB2, COQ4, PHF5A, ACO2, SPDYC, VCP, NXF1, CCNI, HEMK1,
NUP214, ZNF687, H3C2, CALN1, RPL22L1, AP1G1, GTF2B, LRP6, RBBP5, SRSF2, MFSD11, SMG8, DDX39B, CNPY3, ZBTB37, TCTA, RHOA, PPIL2, PCYOX1, EIF2S2, HLA-DMB, SUCLG2, KLF6, PBLD, HNRNPH3,
C17orf58, HSPA8, POLR2J3, GBA1, GABPB2, HLA-E, MLH1, EPM2AIP1, H1-3, TRIP4, FOSB, ZNFX1, CALM1, BAGE4, BAGE3, BAGE, TMEM101, EIF1, CFAP418, NME1-NME2, NME1, MTBP, MRPL13, H1-4, PPAT,
PAICS, BCLAF1, ZBTB4, POLR2A, BPGM, DDX5, CSTF2T, KDM3A, SSBP1, H3C7, H2BC9, GPANK1, CSNK2B, UBE3B, NOL8, CENPP, IER5, EEF2, ZWILCH, RPL4, NPM1, KCTD9, CDCA2, COPS4, POLG,
EIF4A1, UFD1, OAZ1, CDC45, RND1, ZNF335, ITGB3BP, EFCAB7, YJU2, PIK3R3, NGDN, H1-10, RCC1, SRGN, RPL28, CNTRL, BRD7, HTR5A, HNRNPC, BAG6, KDM4B, ZSWIM3, ACOT8, ATF3, TFRC,
GTF2H4, CDIPT, AP3M2, MVD, MTRNR2L8, UBE2I, PTMA, GTPBP3, EIF1AD, BANF1, RAP2B, UTP3, ACAD9, NDUFAF1, RPL31, MRPL1, CCR1, RPS6, CCNC, TATDN3, NSL1, MTF2, CCAR2, TUT1, CSNK1G3,
ZNF280A, WDR83OS, WDR83, TBX1, RGS1, RPS7, ATP5MC3, WTAP, RUVBL1, CDKN2C, ZBTB45, DUS3L, KNL1, ILF2, DDIT4, ATAD2, POLR3D, PIH1D2, NKAPD1, NDUFB3, HYCC2, ANKRD13A, PCNA, CDK5RAP1, TMBIM6,
H3C1, PTP4A1, PXMP4, HMGA1, CNOT1, PRMT1, SLC6A6, TNFRSF10D, RPL5, LTA4H, MYRF, ZC3HC1, BMS1, CCNG1, SLC25A6, PRMT5, PAK1IP1, C6orf52, NPFFR2, HMGCS1, DDX21, EEFSEC, SPATA2L, MKNK2, RPL37,
SERPINB9, COA7, UBE2T, RASL12, KBTBD13, RBM28, LUC7L2, FMC1-LUC7L2, FMC1, SNRPB, DEPP1, INTS6, RPS14, MUC13, PEX3, DDX18, ADAT2, TOP3B, MED18, SNRPE, MYG1, RPL10, RAB5B, SCAMP3, RPL9,
LIAS, NRDC, MIA2, PCLAF, C5, SF3A3, RAB37, CELSR3, CENPBD1P, SAP18, LRCH4, FBXO24, MRPL27, EME1, TRIM5, MS4A1, PAFAH2, MRPS31, AIRIM, SKA2, PRR11, IER5L, TARDBP, B2M, RFX2,
CCNL1, CFAP298-TCP10L, CFAP298, ALG13, CCL3, TDRKH, ID1, GTF3C5, EIF3F, DENND2D, ACTB, ACTL6A, NFU1, NEURL2, CTSA, IFT56, NDUFS3, KBTBD4, NUF2, MTFR2, ZNF789, RBL1, ARL14EP, ZEB2, FZD1,
RPS3A, SPTBN1, ZNF79, TNFSF9, MYLIP, HNRNPUL1, RBM42, VAMP1, SEC22B, PTK2, MRPS18C, HELQ, CCL4L2, CCL4, NFKB2, CENPA, DHRS2, GET3, PRAME, AP3S2, NUTM1, NOP10, SLFN14, MAN2A2, C17orf75,
RBKS, BABAM2, ACAT2, LDHA, NUP107, NLK, LBH, TUBA1C, PRRG2, NOSIP, AGPAT4, ZNF200, TFPT, PRPF31, CDCA8, MTRFR, ZNF497, H4C13, H3C11, ZSCAN31, TYK2, TRMT112, PRDX5, PEX12, COX7A2,
CLPTM1, SELENOP, CENPM, C3orf86P, NDUFAF3, DALRD3, RPL41, BRWD1, NUP54, GABARAP, ZNF561, H2BC6, NR1H3, ACP2, CYB5B, TMEM242, TMEM94, POU2F3, RPL24, CYP20A1, SF3B3, COG4, DOHH, INO80C, CCL5,
VTA1, PCBP2, NMBR, MOB1B, ZC3H6, MTOR, STIP1, XAB2, UBXN8, TOM1L2, NCOA7, MITD1, DRC3, HMGN4, SACK1D, KAT5, RAD51AP1, PRPSAP1, N4BP2, FERRY3, ING2, NDUFA2, IK, TOP2A, PWWP2A,
WDPCP, MDH1, FLAD1, ARPC3, PABPN1, ESR1, TENT5C, RPL19, ZRANB2, POMZP3, CNOT6L, DBNDD1, KRR1, RPL11, PIP4P1, JMJD1C, CACYBP, SP1, SLC30A6, PROSER3, HSPB6, DHDDS, TMEM45B, RPLP1, TP53BP2,
NUP155, PGBD4, PDE12, EMC7, UBR1, HNRNPA1, CBX5, SEC24C, EIF3B, COA6, NR3C1, HAX1, NDUFB1, CPSF2, EIF4G2, TOR1AIP1, MYC, ZNF391, OIP5, NUSAP1, STX6, MTIF2, LSM8, CFAP36, ISY1-RAB43,
ISY1, ARRDC4, MRPS23, SMG7, NME7, KMT2D, GATA5, BLZF1, RANBP3, GINS3, GOLGB1, GDF15, CFAP20, RASA2, NUP205, TTC1, FAM117A, RPS8, TAF5, SRGAP2C, RUMY2, DYNC2I2, DCT, ABT1, CSRNP2,
RPL38, LLGL1, PHRF1, KLHL20, BIRC3, SCNM1, MRPL48, LYSMD1, NOP16, HIGD2A, TM9SF4, TMBIM4, MOCS3, DPM1, ZNF253, WDCP, RPL32, PARVB, GORAB, SLC26A2, S100A13, MCU, PHKG2, SBNO1, RRP15,
PAF1, AAAS, EIF2AK3, TMED4, RPS3, MYL12A, MEF2C, KMT5C, SLFN11, PITHD1, ELL, MED23, POLR3E, EFTUD2, DNAAF19, AFF3, AAR2, SH2D2A, HDDC2, TRIM69, RBM8A, NCDN, LRPPRC, KIAA0319L, CCNG2,
TSLIG1, RBBP4, LTN1, ANXA2R, TEDC1, SMAP2, HMGB1, OS9, FBXO8, CPLX2, CEP44, ZNF165, INTU, SFSWAP, SETD7, PIK3C2B, CHTOP, TMEM217, TBC1D22B, PMVK, BRSK2, LSG1, KHSRP, CCDC59, ATG101,
APTX, INTS5, GOLGA3, MAGEF1, GAPDH, TPR, PFKFB3, ODR4, RUMY3, HSPE1-MOB4, HSPE1, HSPD1, SUPV3L1, ARL5A, TRMO, CASC3, RMND1, DCPH1, RNF103-CHMP3, RMND5A, SLC35B1, RAB40C, PUM3, PSMA1, NRL,
DCAF11, RBM14-RBM4, RBM14, HSP90AA1, FKBP8, ATF7-NPFF, ATF7, PUS10, PEX13, NUFIP2, RIOK2, JUN, CIC, LAMP1, LRIG2, NEDD9, UBE2B, MAPK1, IL4I1, CDKL3, ANKRD36C, RPL35A, NICN1, DRC9, SPRING1,
RNFT2, KBTBD12, SRGAP2B, OSBP, RUMY4, MRPL39, LCMT2, CCDC80, MAPDA, ACKR3, RPL23A, ZDHHC6, VTI1A, TAF1B, DMAP1, DPP9, TACO1, TCP11L2, YIF1B, TSSC4, CACNB2, PTCH1, TCERG1, CDK12, ATP5MC1,
SNTB2, PPP1R13L, POLR1G, MCUB, TMEM18, MYNN, IST1, CHEK1, STAT3, LMAN2, TIMM17A, CCDC97, ALKBH7, UST, C19orf25, IPO4, CDIP1, BRF2, SMIM24, CWC25, SF3B6, RPL27, FAM228B, TBC1D10B, SLX1B,
SLX1A, RCAN1, MYL11, ITSN1, CRYZL1, BOLA2B, BOLA2, PAK4, STOML2, MYL6, INO80B, SLC7A11, LEMD3, WASF2, ZSCAN30, MTHFD2, HNF1B, EVI5L, CENPF, ZSCAN25, UPF2, MBTPS2, LY9, ORC2, GTF2H2C_2,
ZCCHC24, TEX9, CHCHD2, ATL2, TAF6, CNPY4, POLR1H, HOMER1, ZBTB5, G3BP2, VPS29, UTP11, RBM48, RAD9B, PEX1, ZNF219, IVNS1ABP, CPPED1, SH2B1, SYVN1, SAV1, GP1BB, PPP5D1P, MTMR9, CCNT1,
CALM3, TMEM40, LOC102724560, CBS, GLRA1, PPP1R11, KATNB1, ULK4, SLC7A6OS, PRMT7, METTL13, YPEL1, SELENOH, DNAJA1, ZNF394, PHPT1, MTERF1, NFKBIL1, MRPL54, ATP6V1G2, APBA3, POLG2, METTL26, AK2, STAT6,
LRRFIP2, RPL30, TBC1D17, RAB11A, AKT1S1, RGS2, ZNG1E, KAT6B, SRRT, IL2RB, SMN2, SMN1, SLC35E2A, PSIP1, DCAF12, MRPL16, TMEM156, IRF9, DDX50, CCDC116, AURKAIP1, VPS33A, NCF1, HNRNPDL, ANAPC5,
RPS29, CLTC, SLC1A5, PSMC3, AJUBA, XRCC5, TTC21B, PES1, L1CAM, CGN, CASS4, ADPRHL1, ACTR3, PRR13, PEAK1, HMG20A, CD69, TMEM229B, GP6, WDR36, SKP1, HNRNPH1, FAM135A, ATP2C1, TMEM69,
IRF7, GPBP1L1, RPL10A, NFYC, PNO1, NUP62, BCL2L13, ATF5, H4C1, DSTYK, MVB12A, CHAC2, BST2, ZNF143, MAT2A, GRWD1, EIF2S1, CHAC1, ATP6V1D, GPATCH3, SKIC2, NELFE, RPL23, NR1H2, HDGFL2,
COXFA4, GDPGP1, CIB1, ICAM1, ZNF595, PPIG, MRPL40, HIRA, C1orf74, SPTLC2, DDX1, INTS12, GSTCD, TTC14, TK1, PRRC2A, NUCKS1, ECE1, ZNF771, USF1, STX5, PPP6R1, ZNG1C, ZBED5, H4C16,
SMG6, POLR3A, TOMM40, ZC3HAV1, CD2BP2, OTUD4, KHDC4, HDAC2, CRKL, CCDC90B, TMED1, RPL15, NKIRAS1, CETN3, SDF2L1, MAP3K11, BLOC1S1, MMADHC, ZNF263, U2SURP, TSPOAP1, COMMD10, ABCB4, IPPK, PPCDC
